5-alpha-androstane-3-beta,17-beta-diol dehydrogenase (NADP+) activity
Bos taurus, Gene Ontology annotations

Catalysis of the reaction: 5-alpha-androstane-3-beta,17-beta-diol + NADP+ = 17-beta-hydroxy-5-alpha-androstan-3-one + H+ + NADPH.

Identifier: GO:0047024
Synonyms: 5alpha-androstane-3beta,17beta-diol dehydrogenase activity
Parent terms: is a 3-beta-hydroxysteroid 3-dehydrogenase (NADP+) activity
Aspect: molecular function
Evidence codes: IEA electronic annotation; ISS sequence or structural similarity

Genes annotated directly (4):
- AKR1C3: enables, IEA; ISS
- AKR1C4 (aldo-keto reductase family 1, member C4 (chlordecone reductase; 3-alpha hydroxysteroid dehydrogenase, type I; dihydrodiol dehydrogenase 4)): enables, IEA; ISS
- HSD17B6 (hydroxysteroid 17-beta dehydrogenase 6): enables, IEA; ISS
- HSD17B7 (hydroxysteroid 17-beta dehydrogenase 7): enables, IEA
